Organism: Macaca mulatta
Source: Gene Ontology annotations
Aspect: biological process
Evidence codes: IEA electronic annotation

Genes annotated directly (2):
- TRAF3IP2 (TRAF3 interacting protein 2): involved in, IEA
- CD40 (CD40 molecule): involved in, IEA

Further genes annotated to more specific terms (80):
A0A0B4J1D2, A0A1D5Q4P2, A0A1D5Q4U0, A0A1D5Q6P8, A0A1D5QG59, A0A1D5QWN5, A0A5F7Z831, A0A5F7ZBK1, A0A5F7ZCW9, A0A5F7ZFP0, A0A5F7ZGG3, A0A5F7ZIK9, A0A5F7ZK07, A0A5F7ZKJ6, A0A5F7ZLX2, A0A5F7ZNN1, A0A5F7ZPD6, A0A5F7ZPE0, A0A5F7ZSD1, A0A5F7ZT89, A0A5F7ZUR1, A0A5F7ZVF3, A0A5F7ZWI2, A0A5F7ZX70, A0A5F7ZYH7,
A0A5F8A442, A0A5F8A587, A0A5F8A5J1, A0A5F8A5V0, A0A5F8A8G1, A0A5F8AB97, A0A5F8ABZ4, A0A5F8AD47, A0A5F8AD54, A0A5F8ADS5, A0A5F8AF16, A0A5F8AGS5, A0A5F8AH97, A0A5F8AHQ4, A0A5F8AK35, A0A5F8AKA0, A0A5F8AL51, A0A5F8APD5, A0A5F8ATP7, BATF, C1QB, C1QC, C1S, C5, CARD9,
CD19, CD40LG, CD81, CSF2RB, EXOSC3, F6QQP0, F7GMK4, F7HL06, FCER1A, FCER1G, FCER2, FCGR1A, FCGR2A, FCGR3, FCRLB, H9H2S9, H9H2V9, H9H4Y2, H9H523, H9H5G1, IGLL1, IL2RB, IL9R, LOC106999628, MSH2,
NBN, NXPE3, PCYT1A, SANBR, ZP3

GO term: B cell mediated immunity
Any process involved with the carrying out of an immune response by a B cell, through, for instance, the production of antibodies or cytokines, or antigen presentation to T cells.
Identifier: GO:0019724
Synonyms: B lymphocyte mediated immune effector process; B lymphocyte mediated immunity; B-cell mediated immune effector process; B-cell mediated immunity; B-lymphocyte mediated immune effector process; B-lymphocyte mediated immunity
Parent terms: is a lymphocyte mediated immunity; is a adaptive immune response based on somatic recombination of immune receptors built from immunoglobulin superfamily domains
Child terms with annotated genes: B cell antigen processing and presentation (1); immunoglobulin mediated immune response (80)
